Organism: Homo sapiens
Source: miEAA, GO Annotations indirect mature

microRNAs (232):
hsa-miR-520a-5p hsa-miR-5088-3p hsa-miR-603 hsa-miR-7156-5p hsa-miR-6770-5p hsa-miR-4434 hsa-miR-6891-5p hsa-miR-662 hsa-miR-1471 hsa-miR-513a-3p hsa-miR-1248 hsa-miR-4451 hsa-miR-146a-5p hsa-miR-3163 hsa-miR-98-5p hsa-miR-20a-5p hsa-miR-4689 hsa-miR-4999-5p hsa-miR-4482-3p hsa-miR-2052 hsa-miR-4775 hsa-miR-138-2-3p hsa-miR-599 hsa-miR-25-3p hsa-miR-6777-3p
hsa-miR-6760-3p hsa-miR-4778-3p hsa-miR-548f-5p hsa-miR-93-5p hsa-miR-181b-3p hsa-miR-3150b-3p hsa-miR-544a hsa-miR-4516 hsa-miR-4313 hsa-miR-6858-5p hsa-miR-135a-3p hsa-miR-548c-3p hsa-miR-411-5p hsa-miR-567 hsa-miR-106b-5p hsa-miR-548t-5p hsa-miR-6867-5p hsa-miR-2276-3p hsa-miR-4694-5p hsa-miR-6847-3p hsa-miR-4668-3p hsa-miR-3941 hsa-miR-181b-2-3p hsa-miR-4718 hsa-miR-4772-3p
hsa-miR-3912-3p hsa-miR-29a-5p hsa-miR-942-5p hsa-miR-1208 hsa-miR-192-5p hsa-miR-8083 hsa-miR-1537-5p hsa-miR-297 hsa-miR-525-5p hsa-miR-3161 hsa-miR-218-5p hsa-miR-4455 hsa-miR-3178 hsa-miR-4282 hsa-miR-1237-3p hsa-miR-623 hsa-miR-4503 hsa-miR-4735-5p hsa-miR-342-5p hsa-miR-205-3p hsa-miR-3124-3p hsa-miR-4273 hsa-miR-10b-5p hsa-miR-8063 hsa-miR-8060
hsa-miR-6836-3p hsa-miR-3173-3p hsa-miR-452-5p hsa-miR-2278 hsa-miR-4517 hsa-miR-548az-5p hsa-miR-4701-5p hsa-miR-6882-3p hsa-miR-653-3p hsa-miR-362-3p hsa-miR-7110-3p hsa-miR-133a-5p hsa-miR-4311 hsa-miR-7154-5p hsa-miR-6731-5p hsa-miR-483-5p hsa-miR-3187-3p hsa-miR-26b-5p hsa-miR-147a hsa-miR-3123 hsa-miR-6844 hsa-miR-19b-2-5p hsa-miR-5689 hsa-miR-4677-5p hsa-miR-548g-5p
hsa-miR-4755-5p hsa-miR-6832-5p hsa-miR-4420 hsa-miR-6794-3p hsa-miR-675-3p hsa-miR-4536-5p hsa-miR-375-3p hsa-miR-204-5p hsa-miR-6866-3p hsa-miR-5703 hsa-miR-1252-3p hsa-miR-3169 hsa-miR-4695-5p hsa-miR-6792-5p hsa-miR-452-3p hsa-miR-19a-5p hsa-miR-6887-3p hsa-miR-3975 hsa-miR-1292-3p hsa-miR-6739-3p hsa-miR-211-5p hsa-miR-548x-5p hsa-miR-548aj-5p hsa-miR-6875-3p hsa-miR-4650-3p
hsa-miR-548e-5p hsa-miR-3662 hsa-miR-215-5p hsa-miR-6873-3p hsa-miR-624-3p hsa-miR-6817-3p hsa-miR-6833-3p hsa-miR-6865-5p hsa-miR-34a-5p hsa-miR-1236-3p hsa-miR-6746-5p hsa-miR-6072 hsa-miR-574-5p hsa-miR-342-3p hsa-miR-4659a-3p hsa-miR-6848-5p hsa-miR-19b-1-5p hsa-miR-432-5p hsa-miR-3529-5p hsa-miR-588 hsa-miR-3182 hsa-miR-627-3p hsa-miR-3117-3p hsa-miR-5006-3p hsa-miR-1913
hsa-miR-595 hsa-miR-622 hsa-miR-4686 hsa-miR-4784 hsa-miR-539-5p hsa-miR-188-5p hsa-miR-193b-5p hsa-miR-3149 hsa-miR-4676-3p hsa-miR-20b-5p hsa-miR-519d-3p hsa-miR-3606-3p hsa-miR-3191-3p hsa-miR-4781-3p hsa-miR-6818-5p hsa-miR-155-5p hsa-miR-3152-5p hsa-miR-6846-5p hsa-miR-10a-5p hsa-miR-8085 hsa-miR-6891-3p hsa-miR-324-3p hsa-miR-4286 hsa-miR-590-3p hsa-miR-146b-5p
hsa-miR-520d-5p hsa-miR-329-3p hsa-miR-32-5p hsa-miR-223-5p hsa-miR-4708-3p hsa-miR-7108-3p hsa-miR-664b-5p hsa-miR-7153-5p hsa-miR-377-3p hsa-miR-324-5p hsa-miR-8485 hsa-miR-361-3p hsa-miR-4707-3p hsa-miR-605-5p hsa-miR-6802-5p hsa-miR-4639-3p hsa-miR-5007-3p hsa-miR-548aw hsa-miR-16-5p hsa-miR-4664-5p hsa-miR-583 hsa-miR-4652-3p hsa-miR-7159-3p hsa-miR-6805-5p hsa-miR-4659b-3p
hsa-miR-335-5p hsa-miR-548s hsa-miR-4760-3p hsa-miR-3180-5p hsa-miR-524-5p hsa-miR-3925-5p hsa-miR-1276 hsa-miR-300 hsa-miR-1301-3p hsa-miR-4698 hsa-miR-6868-3p hsa-miR-513c-3p hsa-miR-892c-3p hsa-miR-493-5p hsa-miR-556-5p hsa-miR-4768-5p hsa-miR-130b-3p hsa-miR-3679-3p hsa-miR-1303 hsa-miR-4446-5p hsa-miR-4759 hsa-miR-4435 hsa-miR-129-5p hsa-miR-6807-5p hsa-miR-381-3p
hsa-miR-6815-5p hsa-miR-6782-5p hsa-miR-379-5p hsa-miR-1468-3p hsa-miR-17-5p hsa-miR-6768-5p hsa-miR-6515-3p

microRNA set: regulation of proteolysis (GO:0030162)
